GO term: mitochondrial manganese ion transmembrane transport
Species: Gallus gallus
Database: Gene Ontology annotations
Description: The process in which a manganese ion is transported across a mitochondrial membrane, into or out of the mitochondrion.
Identifier: GO:1990540
Parent terms: is a manganese ion transmembrane transport
Aspect: biological process
Evidence codes: IEA electronic annotation

Genes annotated directly (1):
- SLC39A8 (solute carrier family 39 member 8): involved in, IEA
